catechol O-methyltransferase activity
Xenopus laevis, Gene Ontology annotations

Catalysis of the reaction: a catechol + S-adenosyl-L-methionine = a guaiacol + H+ + S-adenosyl-L-homocysteine. Acts on catechols and on catecholamines such as adrenaline or noradrenaline.

Identifier: GO:0016206
Parent terms: is a O-methyltransferase activity; is a S-adenosylmethionine-dependent methyltransferase activity
Aspect: molecular function
Evidence codes: IEA electronic annotation

Genes annotated directly (2):
- comt.2.S (catechol-O-methyltransferase gene 2 S homeolog): enables, IEA
- comt.S (catechol-O-methyltransferase S homeolog): enables, IEA
